# ZBTB3 (zinc finger and BTB domain containing 3)

Organism: Homo sapiens
Source: ChEA3 tissue library, adipose
Content: genes co-expressed with the factor in samples of this tissue

Co-expressed genes (300):
ZNF124, AP5S1, ZNF543, SFXN5, BEST1, IRGQ, NMNAT1, CEP76, ZNF772, SPRYD4, XPNPEP3, MTFMT, TRUB2, DNAI4, RRP8, ARSG, MTPAP, MTRNR2L8, SLC60A2, RANBP17, NOX5, TBCCD1, MTRNR2L1, UBE3D, ZNF544,
CENPL, EFCAB12, PCDHGA8, AP3B2, TOR1AIP2, RDH13, ZNF669, PNPO, KLHL11, PDE12, HOMEZ, RP11-333E13.4, INGX, GATC, NUDT19, KCTD19, ADGRV1, DHX8, ZSCAN5A, DFFA, MOCS3, MTRNR2L12, DNAH14, MED9, MTRNR2L6,
MRPS30, UQCRHL, NF2, APELA, ZSCAN22, TET1, EYA3, RP11-570L14.1, PEX26, CYP20A1, KIAA1958, FBXO22, SLC35F6, FHAD1, LRRC57, ZRANB3, PTCD1, FOCAD, GALK2, MTRNR2L10, ZNF724, DNAJC16, ANAPC1, PCDHGB8P, VTI1A,
ZNF280C, KIAA0586, CCL16, ZNF283, NME6, CCDC142, H2BC4, AL513412.1, TRABD2A, ZFR2, TSEN2, SLC39A9, CFAP299, LRRC37A9P, IMPG2, AMER1, ZNF774, IL40, RPL39L, CLPB, FAM227A, URB1, BCAS4, POLR1A, PSTK,
KPNA6, STARD7, POFUT3, HSD17B7, SULT1C2, AARS2, WDR55, NUP155, RSPH9, PKNOX1, ZKSCAN5, OPA3, GNE, NDUFS1, MTRNR2L11, PSPN, RP11-613M10.8, ZNF714, UBE4A, PTCD2, NAV3, AMBRA1, ZNF8, H4C8, PLA2G10,
MTOR, SRD5A1, TTI1, APOC1P1, GXYLT2, TCF20, RP11-231P20.6, NSUN4, ZIM3, PRORP, TAS1R3, P2RX3, HLCS, EXOSC2, ERN2, CHP1, ZNF3, FEM1A, NBAS, ARIH2OS, SLC28A2, SYDE2, TP53RK, ZNF623, TMEM78,
XPNPEP1, S1PR2, RP11-176H8.1, POLR1G, DHTKD1, MRPL30, ZPR1, PCDHGA5, PGPEP1, MTMR4, TMPPE, TMX2P1, ZNF665, AC016712.1, FRRS1, SLC9B1, CASP16P, ZNF713, KRABD2, DENND2C, MDM2, SLC25A51, ADGRD2, NOTO, CLEC16A,
LRRC4, LIN28A, HSPA4L, CLTCL1, MTO1, ZNF132, ZNF90P3, ZNF490, SPIRE2, RNF168, ZNF81, FAM221B, PCDHGB3, LETM1, ZNF555, RP4-701O16.5, AL109923.1, NDUFV3, AC127070.1, HACD3, ZFYVE26, NRSN1, FARP2, LIMS3, MTAP,
MCF2L2, CACUL1, FBXL18, LARS2, CTC-260F20.3, PRKCE, NBPF2P, ZNF587B, RNF222, POMK, NCR3LG1, GMEB1, TSSC2, MAP3K13, EEF1GP1, H2BC12L, SNX29P1, TBC1D32, INVS, AL360294.1, MTRNR2L4, FERRY3, PCDHA9, LSMEM2, NDUFA9,
USP33, ATP5F1AP2, ZNF134, ZNF660, COX18, ABCC11, STRC, TONSL, CAMSAP1, PPEF2, SLC27A5, BTBD7, SF3B3, SLC9A6, PCBD2, POLH, RP11-234B24.6, OTULIN, ABCB9, COA7, B3GALNT2, STOML1, H3C4, RP11-343H5.4, SRGAP3,
CCNT1, AC074019.2, GNL3L, MTND1P10, HEATR3, P2RX5-TAX1BP3, MPHOSPH9, LONP2, H3C6, FAM151A, RP4-765C7.2, UNC13B, ZNF586, ZNF225, DDX19A, FBXO10, UTP11, KCNJ14, ZNF394, ZNF440, RIMBP3, CIBAR1P2, SPC24, PMCHL1, GAPVD1,
INTS4, HAVCR1, PLCXD1, INIP, LETM1P2, UTP20, CNKSR3, OR7D2, ERCC6L2, RP11-648O15.1, RNFT2, TRMT2B, ACY1, RP11-557J10.3, HSPE1P10, POLR1E, NPB, CCDC134, NIM1K, IDO2, CLMN, DPY19L2P2, PPM1D, YARS2, GNG4
